Organism: Rattus norvegicus
Source: Reactome, Enrichment Map gene sets
Note: members projected from human orthologs

Genes (10):
- Psenen (presenilin enhancer gamma secretase subunit)
- Mmp14 (matrix metallopeptidase 14)
- Timp2 (TIMP metallopeptidase inhibitor 2)
- Tgfbr3 (transforming growth factor beta receptor 3)
- Mmp16 (matrix metallopeptidase 16)
- Psen1 (presenilin 1)
- Ncstn (nicastrin)
- Aph1a (aph-1A gamma-secretase subunit)
- Psen2 (presenilin 2)
- Timp1 (TIMP metallopeptidase inhibitor 1)

Pathway: TGFBR3 PTM regulation
Identifier: R-RNO-9839383.1
